Organism: Sus scrofa
Source: Gene Ontology annotations
Aspect: biological process
Evidence codes: IEA electronic annotation

Genes annotated directly: involved in, IEA (4):
GC, LMBRD1, SCARB1, SLC19A1

Further genes annotated to more specific terms (14):
ABCC5, LOC102168060, LRP2, SLC19A2, SLC19A3, SLC22A1, SLC22A2, SLC23A1, SLC23A2, SLC25A19, SLC27A1, SLC44A4, SLC46A1, SLC5A6

GO term: vitamin transmembrane transport
The process in which a vitamin is transported across a membrane. A vitamin is one of a number of unrelated organic substances that occur in many foods in small amounts and that are necessary in trace amounts for the normal metabolic functioning of the body.
Identifier: GO:0035461
Synonyms: vitamin membrane transport
Parent terms: is a vitamin transport; is a transmembrane transport
Child terms with annotated genes: L-ascorbic acid transmembrane transport (2); pantothenate transmembrane transport (1); thiamine transmembrane transport (6); vitamin A import into cell (1); folate transmembrane transport (3); biotin import across plasma membrane (2)
